Organism: Candida albicans SC5314
Source: Gene Ontology annotations
Aspect: molecular function
Evidence codes: IEA electronic annotation

Genes annotated directly (1):
- CAALFM_C204500WA (DNA-binding ATPase): enables, IEA

GO term: molybdate ion transmembrane transporter activity
Enables the transfer of molybdate (MoO4 2-) ions from one side of a membrane to the other. Molybdate is the bivalent anion derived from molybdic acid.
Identifier: GO:0015098
Synonyms: molybdate transporter activity
Parent terms: is a transmembrane transporter activity
